Organism: Homo sapiens
Source: Harmonizome dataset COSMIC Cell Line Gene Mutation Profiles
Set type: cell line
Association: gene-cell line associations by mutation of gene in cell line
Measurement: gene mutation by data aggregation

Genes (465):
KRAS, ITPR1, PLCE1, FBXL5, CDH24, DDX60, CENPI, PTPRK, TFIP11, MAT2B, CCNB3, SGCD, MRPL10, ILF3, ADIPOR1, KCNQ2, OTOG, DNAH9, TRIM50, THNSL1, FRAS1, NECAB2, ZNF75D, SLIT3, PANK4,
NPEPPS, SARS2, TRPM1, KIF27, SPANXN2, KIF19, DMP1, MTCL1, NF1, ADAMTS3, PGLYRP2, NRP2, NR1I3, OR56B1, POU3F4, NT5C3B, AIF1L, NBAS, VWA3B, DMXL2, KIF1A, VPS18, FBXO17, THEMIS, LRTM1,
OR14A16, MRTO4, PTPRE, ACKR1, DDX12P, BAZ1A, OR5P2, PCDHB14, CYP3A7, ZIM2, PEDS1-UBE2V1, TPD52L2, ADAMTS19, CDHR2, HPSE2, ANKRD30A, CD36, AXIN2, ASPM, ELAPOR1, LRRTM3, MROH2B, EXPH5, N4BP1, WDR64,
PRDM5, FAM47B, PKHD1L1, MUC12, RGS4, ZNF430, ZNF2, ZSCAN22, CR1, PGM1, GLB1L3, ACOT2, RFTN1, KRT20, TRAPPC10, PPDPF, DNAI4, MIGA1, SPANXD, VCAN, THSD7B, AOX1, ZNF646, MNDA, PSPC1,
PHKB, PCDHB18P, AFDN, CYFIP1, CBX3, ITCH, ODAM, IGHV1OR15-9, COL11A1, IL21R, RYR3, FMN2, OR6P1, TBX3, SLITRK2, DMGDH, OR4M1, KDM4E, NUP210L, ZNF233, VPS13A, PLG, CDC25A, OTOF, ERG,
LAMC2, PLCB3, HPS4, R3HDM1, CSMD3, HLX, PDXDC2P-NPIPB14P, KAT8, DNAH5, ZNF788P, DEPDC1, APOB, TMTC2, ADGRB2, PRKCI, TECTB, NEURL1, ZMYM2, LY6G6F, LRP1B, RNF17, SND1, PEDS1, ZNG1F, BEST3,
CYP4Z1, RNASE13, NPM1, MLH1, SPTBN1, ITGB8, ZNF267, PKD1L3, BLTP3A, ZP4, CD300LB, BAZ2B, FAT3, CABIN1, MED12L, TNNI3K, TIE1, PARG, YTHDC2, FKBP15, MAGEB16, SOAT1, BECN1, MGAM, ADGRL4,
FRG2C, GLYATL1, ZNF285, MNMIP1, CYP2A13, NTN3, RPS6, EVI5, ESPNL, PHTF2, ARHGEF2, MAP3K13, HOXB3, CCDC146, SRP72, SGMS1, UBXN11, MYOCD, ATP8B4, DEPTOR, ZNF439, RAPGEF6, RASAL3, CHSY1, SCN1B,
HPRT1, TNK2, PDPR, KIR2DL4, MMP10, ACACB, KIAA0319L, NOP56, PPL, CROCC, URB1, SUMO3, YWHAG, ITPR2, PCDH9, EVC2, ADAM28, FHAD1, TENM4, CPS1, ELAVL1, ZKSCAN7, TMEM38B, CLSPN, ZNF32,
TMC3, PRNT, POC5, ARID1A, ZNF774, KAT6B, STAG3, PON3, ACOT1, MORC4, TUFM, MAST3, EIF2AK3, TG, TNC, SARS1, ADAMTS17, SYN3, C1GALT1C1, COL3A1, IRX2, AGAP1, TTN, L3MBTL4, MFNG,
NEB, SCN7A, MYBPH, NCOA1, MOGAT3, CLTCL1, LENG8, BPNT2, PATJ, NUP210, SMCHD1, ACADM, ERRFI1, KCNQ3, SLC22A10, MASTL, CD244, MSR1, CNTNAP3, GPRIN3, OR4L1, TMEM63B, TTR, MYH6, DNMT3B,
SH2D4A, HERC4, HYDIN, SMYD3, BIRC3, SEMA3B, ZNF33A, ZNF608, MBNL1, OR4A15, ST8SIA6, ADCY1, GRIA1, GPR85, TLCD2, ICE1, MYO3B, DDX25, WEE2, LDB2, SLIT2, SMURF1, OTUD4P1, EPB41L4B, CA6,
TSPYL1, DYNC2I2, USP43, PALS1, EIF3E, CASP14, ATAD2B, PPP2R2C, CD93, NXNL1, PALB2, SENP2, RBM4, DCHS2, ERCC6, IL17RD, COL24A1, ADAMTS12, USH1G, MIA2, KIFC2, GZMM, PEBP4, SETDB2, ASIC2,
PCNX2, COG4, NAB2, GCLC, NRG2, MUC17, ADCY2, UNC13C, ARID5B, AMDHD2, RBM38, NCOA3, ATF4, DOCK7, UBR4, SYNE2, NKAP, ROCK2, ATP10B, SVEP1, SLC8A2, LYST, ABHD12B, ABCA6, TIMM9,
USPL1, SSNA1, LOXL3, RELN, KCNS3, TRPM2, KIF18B, LAMB2, ARL13A, BRINP3, MMP1, ZP2, GUCA2B, TNS1, MUC16, SYTL1, RUBCN, SCN9A, OR10A7, SAMHD1, SV2C, FKBP9, RB1CC1, TGM3, DPP10,
DUSP4, PTPRT, SV2A, COL25A1, GPR25, FYB1, ZNF764, HOOK1, PARP12, CMTM2, TTC6, LAMC3, NIBAN2, TRRAP, HORMAD2, LGSN, FMO1, KMT2C, SMYD1, RHPN2, TMPPE, GOLGA2, CFAP65, TEKT1, CAMSAP1,
ALMS1, PAPOLG, PCDHA12, NRXN1, TPK1, ANK3, DBNDD2, HECW1, ADGRV1, USP36, SH3YL1, LRP2, RHOBTB1, ELAPOR2, OXCT1, DOP1A, SAGE1, MUC4, PTPRU, HOXA9, IQGAP2, SF3A3, ZNF282, NPTX2, RBFOX1,
PBX1, TAF1, ARPC1A, MYLK, HTR2A, TP53, DMBT1, PROX1, TMPRSS15, DUSP26, TSPAN32, AKAP13, GBX2, ATP2C2, SLC5A8, TAAR5, FBN1, ALDH3A1, NRDC, DDX21, PCDHGB7, ABCA13, EGFR, KRI1, TRMT61B,
USP15, NLRP12, FCGBP, CHD3, PEG3, ARFGEF3, RAPGEF3, DNAH7, AKAP11, SAMD11, PTPRZ1, AKR7L, LGMN, ACACA, TNXB

Gene set: MIA-PACA-2
A immortal human cell line cell that has the characteristics: Human cell line derived from pancreatic cancer. TKG0227(Deposited from Tohoku Univ.) (Cell Line Ontology, CLO_0050101)
